# Hyperammonemia

Organism: Homo sapiens
Source: Comparative Toxicogenomics Database

Marker or mechanism genes (6):
- NAGS (N-acetylglutamate synthase): PMID 12594532, 12754705, 17703373
- CPS1 (carbamoyl-phosphate synthase 1): PMID 17310273, 8486760
- GLUD1 (glutamate dehydrogenase 1): PMID 9571255
- TLR5 (toll like receptor 5): PMID 30508503
- TYMS (thymidylate synthetase): PMID 20714149
- OTC (ornithine transcarbamylase): PMID 10227223, 11286510, 19669271, 20406775, 6825366

Identifier: MESH:D022124
